Organism: Homo sapiens
Source: Enrichr library DisGeNET
Set type: genes associated with a disease
Resource: https://www.disgenet.org

Genes (40):
GRN, KRAS, PLEC, VCP, SMARCA2, L1CAM, FLCN, GRIN2A, CKAP2L, SEC24C, RREB1, MECP2, ACTG1, SQSTM1, RAI1, TREM2, PLAT, L2HGDH, PSEN1, MAPT, STS, COMT, HIRA, CHMP2B, FGFR1,
OCRL, ARVCF, TBX1, ACTB, ADAMTS2, C9orf72, GP1BB, JMJD1C, TMEM106B, EHMT1, CACNA1A, UFD1, ATRX, ATP1A2, TCF4

Set: Dysphasia
